regulation of ventricular cardiac muscle cell membrane depolarization
Homo sapiens, Gene Ontology annotations

Any process that modulates the establishment or extent of a membrane potential in the depolarizing direction away from the resting potential in a ventricular cardiomyocyte.

Identifier: GO:0060373
Synonyms: regulation of ventricular cardiomyocyte membrane depolarization
Parent terms: is a regulation of membrane depolarization
Aspect: biological process
Evidence codes: IDA direct assay; IEA electronic annotation; IMP mutant phenotype; ISS sequence or structural similarity

Genes annotated directly (7):
- GPD1L (glycerol-3-phosphate dehydrogenase 1 like): involved in, IMP PMID:17967977; IMP PMID:19666841
- CAV3 (caveolin 3): involved in, IDA PMID:17060380
- SCN5A (sodium voltage-gated channel alpha subunit 5): involved in, IMP PMID:18065446; IMP PMID:22529811; IMP PMID:7889574
- SMAD7 (SMAD family member 7): involved in, IEA; ISS PMID:18952608
- SCN3B (sodium voltage-gated channel beta subunit 3): involved in, IMP PMID:20042427
- GJA5 (gap junction protein alpha 5): acts upstream of, ISS
- MIR1-1 (microRNA 1-1): involved in, ISS
